microRNA set: GGGACUU
Species: Homo sapiens
Database: miEAA, miRBase Seed family mature

microRNAs (2):
hsa-miR-365a-5p, hsa-miR-365b-5p
